Organism: Homo sapiens
Source: Enrichr library GO Biological Process 2026
Set type: genes annotated to a Gene Ontology biological process
Resource: http://www.geneontology.org/

Genes (16):
- EDEM1 (ER degradation enhancing alpha-mannosidase like protein 1)
- MAN1A1 (mannosidase alpha class 1A member 1)
- RAB10 (RAB10, member RAS oncogene family)
- RAB3GAP1 (RAB3 GTPase activating protein catalytic subunit 1)
- RAB3GAP2 (RAB3 GTPase activating non-catalytic protein subunit 2)
- SEC61A1 (SEC61 translocon subunit alpha 1)
- SEC61G (SEC61 translocon subunit gamma)
- SPCS1 (signal peptidase complex subunit 1)
- SPCS2 (signal peptidase complex subunit 2)
- SPCS3 (signal peptidase complex subunit 3)
- SRP14 (signal recognition particle 14)
- SRP54 (signal recognition particle 54)
- SRPRA (SRP receptor subunit alpha)
- SRPRB (SRP receptor subunit beta)
- ZFAND2A (zinc finger AN1-type containing 2A)
- ZFAND2B (zinc finger AN1-type containing 2B)

Gene set: Establishment of Protein Localization to Endoplasmic Reticulum (GO:0072599)
